ATP-dependent protein binding
Drosophila melanogaster, Gene Ontology annotations

Binding to a protein or protein complex using energy from ATP hydrolysis.

Identifier: GO:0043008
Parent terms: is a protein binding
Aspect: molecular function
Evidence codes: IPI physical interaction

Genes annotated directly (2):
- Mitofilin (mitofilin): enables, IPI with Pink1 PMID:29456190
- Pink1 (PTEN-induced putative kinase 1): enables, IPI with Mitofilin PMID:29456190
